Organism: Xenopus tropicalis
Source: Gene Ontology annotations
Aspect: molecular function
Evidence codes: IBA biological aspect of ancestor; IEA electronic annotation

Genes annotated directly (1):
- ppme1: enables, IEA; IBA

GO term: protein methylesterase activity
Catalysis of the reaction: protein amino acid methyl ester + H2O = protein amino acid + methanol.
Identifier: GO:0051723
Synonyms: protein carboxylic ester hydrolase activity
Parent terms: is a carboxylic ester hydrolase activity; is a catalytic activity, acting on a protein
